Organism: Mus musculus
Source: MSigDB 2026.2.Mm, Mammalian Phenotype Ontology

Members (33):
- Dennd5b (DENN domain containing 5B)
- Ptk6 (PTK6 protein tyrosine kinase 6)
- Txnip (thioredoxin interacting protein)
- Tlx2 (T cell leukemia, homeobox 2)
- Fam227b (family with sequence similarity 227, member B)
- Trp73 (transformation related protein 73)
- Bcr (BCR activator of RhoGEF and GTPase)
- Inpp5d (inositol polyphosphate-5-phosphatase D)
- Fermt1 (fermitin family member 1)
- Slc9a8 (solute carrier family 9 (sodium/hydrogen exchanger), member 8)
- Dnal1 (dynein, axonemal, light chain 1)
- Gpx1 (glutathione peroxidase 1)
- Id2 (inhibitor of DNA binding 2)
- Uggt2 (UDP-glucose glycoprotein glucosyltransferase 2)
- Lpo (lactoperoxidase)
- Slc29a3 (solute carrier family 29 (nucleoside transporters), member 3)
- Nkx2-3 (NK2 homeobox 3)
- Cdkn1c (cyclin dependent kinase inhibitor 1C)
- Trim71 (tripartite motif-containing 71)
- Epcam (epithelial cell adhesion molecule)
- Ctsd (cathepsin D)
- Tmem248 (transmembrane protein 248)
- Arhgap17 (Rho GTPase activating protein 17)
- Kit (Kit proto-oncogene receptor tyrosine kinase)
- Cftr (CF transmembrane conductance regulator)
- Alkbh1 (alkB homolog 1, histone H2A dioxygenase)
- Cadps2 (Ca2+-dependent activator protein for secretion 2)
- Clcn3 (chloride channel, voltage-sensitive 3)
- Ret (ret proto-oncogene)
- Fpr3 (formyl peptide receptor 3)
- Psmb11 (proteasome (prosome, macropain) subunit, beta type, 11)
- Cldn15 (claudin 15)
- Ak4 (adenylate kinase 4)

Gene list: MP_ABNORMAL_ILEUM_MORPHOLOGY
any structural anomaly of the portion of the small intestine that extends from the jejunum to the colon
Exact source: MP:0002581
